Relations of Homo sapiens DHRS1 in curated interaction databases, through Pathway Commons

DHRS1 interacts with AKAP1 (BioGRID) [PMID 34079125]; BNIP2 (IntAct/BioGRID) [PMID 32296183]; CA9 (BioGRID) [PMID 28692057]; CCR1 (BioGRID) [PMID 33961781]; CDK2 (BioGRID) [PMID 21319273]; DIABLO (IntAct/BioGRID) [PMID 32296183]; HTR6 (IntAct/BioGRID) [PMID 28298427]; INS (BioGRID) [PMID 32457219]; KRT34 (IntAct/BioGRID) [PMID 32296183]; KRTAP1-1 (IntAct/BioGRID) [PMID 32296183]; KRTAP1-3 (IntAct/BioGRID) [PMID 32296183]; KRTAP10-3 (BioGRID) [PMID 25416956]; KRTAP10-8 (IntAct/BioGRID) [PMID 25416956, 32296183]; KRTAP10-9 (IntAct/BioGRID) [PMID 32296183]; KRTAP11-1 (IntAct/BioGRID) [PMID 32296183]; KRTAP12-1 (IntAct/BioGRID) [PMID 32296183]; KRTAP12-2 (IntAct/BioGRID) [PMID 32296183]; KRTAP12-3 (IntAct/BioGRID) [PMID 32296183]; KRTAP3-2 (IntAct/BioGRID) [PMID 25416956]; KRTAP4-1 (IntAct/BioGRID) [PMID 32296183]; KRTAP4-11 (IntAct/BioGRID) [PMID 32296183]; KRTAP5-1 (IntAct/BioGRID) [PMID 32296183]; KRTAP5-2 (IntAct/BioGRID) [PMID 32296183]; KRTAP5-9 (IntAct/BioGRID) [PMID 25416956]; KRTAP6-2 (IntAct/BioGRID) [PMID 32296183].
DHRS1 interacts with KRTAP6-3 (BioGRID) [PMID 32296183]; KRTAP9-8 (IntAct/BioGRID) [PMID 32296183]; LAMP2 (IntAct) [PMID 32814053]; LCE2B (IntAct/BioGRID) [PMID 32296183]; LHX4 (IntAct/BioGRID) [PMID 32296183]; MBNL1 (BioGRID) [PMID 33961781]; MDFI (IntAct/BioGRID/HPRD) [PMID 16189514, 32296183]; MTUS2 (IntAct/BioGRID) [PMID 32296183]; NBPF19 (BioGRID) [PMID 32296183]; NOTCH2NLA (IntAct/BioGRID) [PMID 25416956, 32296183]; NOTCH2NLC (IntAct) [PMID 32296183]; OTULINL (BioGRID) [PMID 31056421]; PINK1 (BioGRID) [PMID 33961781]; PLSCR1 (IntAct/BioGRID/HPRD) [PMID 16189514]; PRPF40A (IntAct) [PMID 32814053]; RPN1 (BioGRID) [PMID 32788342]; SH3GLB1 (IntAct) [PMID 32814053]; SRRT (BioGRID) [PMID 33961781]; SSUH2 (BioGRID) [PMID 33961781]; WDR5 (BioGRID) [PMID 33022573]; ZRANB1 (BioGRID) [PMID 35944360].